# specific granule

Organism: Mus musculus
Source: Gene Ontology annotations
Aspect: cellular component
Evidence codes: IDA direct assay; IEA electronic annotation; ISO sequence orthology; ISS sequence or structural similarity

Granule with a membranous, tubular internal structure, found primarily in mature neutrophil cells. Most are released into the extracellular fluid. Specific granules contain lactoferrin, lysozyme, vitamin B12 binding protein and elastase.

Genes annotated directly (4):
- Crisp1 (cysteine-rich secretory protein 1): located in, ISO
- Camp (cathelicidin antimicrobial peptide): located in, IDA (part of leukocyte) PMID:9148921; IEA; ISO
- Adam8 (a disintegrin and metallopeptidase domain 8): located in, ISS; ISO
- Ltf (lactotransferrin): located in, ISS (part of neutrophil); IEA; ISO

Genes annotated directly: located in, IEA; ISO (8):
Anxa11, Anxa3, Olfm4, Snap23, Stx3, Stx4a, Stxbp2, Stxbp3

Further genes annotated to more specific terms (1):
- Vamp1 (vesicle-associated membrane protein 1)

Identifier: GO:0042581
Synonyms: secondary granule
Parent terms: is a secretory granule
Child terms with annotated genes: specific granule membrane (1)
